Therapeutic Target Database, literature-reported target

Drugs by highest clinical status
Investigative: ISIS 25565; ISIS 25554; ISIS 25563; ISIS 25566; ISIS 25551; ISIS 25567; ISIS 25547; ISIS 25552; ISIS 25564; ISIS 25549; ISIS 25544

Function: Involved in a microtubule-dependent signal that is required for the myosin contractile ring formation during cell cycle cytokinesis. Plays an essential role in cleavage furrow formation. Required for the apical junction formation of keratinocyte cell-cell adhesion. Stimulates PKN2 kinase activity. May be an activator of PLCE1. Activated by ARHGEF2, which promotes the exchange of GDP for GTP. Essential for the SPATA13-mediated regulation of cell migration and adhesion assembly and disassembly. The MEMO1-RHOA-DIAPH1 signaling pathway plays an important role in ERBB2-dependent stabilization of microtubules at the cell cortex. It controls the localization of APC and CLASP2 to the cell membrane, via the regulation of GSK3B activity. In turn, membrane-bound APC allows the localization of the MACF1 to the cell membrane, which is required for microtubule capture and stabilization. Regulates a signal transduction pathway linking plasma membrane receptors to the assembly of focal adhesions and actin stress fibers. Involved in a microtubule-dependent signal that is required for the myosin contractile ring formation during cell cycle cytokinesis. Plays an essential role in cleavage furrow formation. Required for the apical junction formation of keratinocyte cell-cell adhesion. May be an activator of PLCE1. Activated by ARHGEF2, which promotes the exchange of GDP for GTP. Essential for the SPATA13-mediated regulation of cell migration and adhesion assembly and disassembly. The MEMO1-RHOA-DIAPH1 signaling pathway plays an important role in ERBB2-dependent stabilization of microtubules at the cell cortex. It controls the localization of APC and CLASP2 to the cell membrane, via the regulation of GSK3B activity. In turn, membrane-bound APC allows the localization of the MACF1 to the cell membrane, which is required for microtubule capture and stabilization. Regulates KCNA2 potassium channel activity by reducing its location at the cell surface in response to CHRM1 activation; promotes KCNA2 endocytosis. Regulates a signal transduction pathway linking plasma membrane receptors to the assembly of focal adhesions and actin stress fibers.
EC number: EC 3.6.5.2
Class: mRNA target
Synonyms: h12 (mRNA); Transforming protein RhoA (mRNA); Rho cDNA clone 12 (mRNA); RHO12 (mRNA); ARHA (mRNA); ARH12 (mRNA)
Gene: RHOA
Target: RhoA messenger RNA (RHOA mRNA)
